microRNA set: GO0032735 positive regulation of interleukin 12 production
Species: Rattus norvegicus
Database: miEAA, miRWalk GO mature

microRNAs (1):
rno-miR-1-3p
